Organism: Homo sapiens
Source: Harmonizome dataset InterPro Predicted Protein Domain Annotations
Set type: protein domain
Association: protein-protein domain associations by sequence similarity to domain signatures
Measurement: association by computational motif search

Genes (11):
ADGRL4 EGF EGFL6 HMCN1 NID1 NID2 STAB1 STAB2 SUSD1 SVEP1 UMOD

Gene set: Green fluorescent protein-like
Link: https://www.ebi.ac.uk/interpro/entry/IPR023413
